Set: RLP24
Species: Saccharomyces cerevisiae
Database: YeastEnrichr library PPI Hubs BioGRID 2018
Set type: interaction partners of the named gene

Genes (72):
- AFG2 (AAA family ATPase AFG2)
- ALB1 (Alb1p)
- ARX1 (putative hydrolase)
- BFR1 (Bfr1p)
- BMT5 (25S rRNA (uracil2634-N3)-methyltransferase)
- BRX1 (ribosome biogenesis protein BRX1)
- BUD20 (Bud20p)
- CBC2 (nuclear cap-binding protein subunit CBC2)
- CCR4 (CCR4-NOT core exoribonuclease subunit CCR4)
- CDC28 (cyclin-dependent serine/threonine-protein kinase CDC28)
- CIC1 (Cic1p)
- CRM1 (exportin CRM1)
- DBP9 (ATP-dependent DNA/RNA helicase)
- DHH1 (DExD/H-box ATP-dependent RNA helicase DHH1)
- ECM1 (Ecm1p)
- ERB1 (ribosome biogenesis protein ERB1)
- FPR3 (peptidylprolyl isomerase FPR3)
- GIS2 (mRNA-binding translational activator GIS2)
- HAS1 (ATP-dependent RNA helicase HAS1)
- HHT1 (histone H3)
- HHT2 (histone H3)
- LOC1 (Loc1p)
- LSG1 (ribosome biogenesis GTPase LSG1)
- MAK11 (Mak11p)
- MAK16 (ribosome biosynthesis protein MAK16)
- MAK5 (ATP-dependent RNA helicase)
- MMS22 (Mms22p)
- MPT5 (Mpt5p)
- MRT4 (ribosome assembly factor MRT4)
- NAB2 (mRNA-binding protein NAB2)
- NMD3 (ribosome-binding protein NMD3)
- NOC2 (mRNA-binding ribosome synthesis protein NOC2)
- NOC4 (ribosome biosynthesis protein NOC4)
- NOG1 (putative GTPase NOG1)
- NOG2 (putative GTPase NOG2)
- NOP1 (rRNA methyltransferase NOP1)
- NOP15 (rRNA-binding ribosome biosynthesis protein NOP15)
- NOP16 (Nop16p)
- NOP2 (rRNA (cytosine-C5-)-methyltransferase NOP2)
- NOP7 (mRNA-binding ribosome synthesis protein NOP7)
- NSA1 (ribosome biosynthesis protein NSA1)
- NSA2 (rRNA-processing protein NSA2)
- NUG1 (RNA-binding GTPase NUG1)
- ORC1 (origin recognition complex subunit 1)
- PSG1 (Psg1p)
- PUF3 (mRNA-binding protein PUF3)
- PUF6 (Puf6p)
- REH1 (Reh1p)
- REI1 (Rei1p)
- RIX1 (Rix1p)
- RLP24 (ATPase-activating ribosome biosynthesis protein)
- RLP7 (Rlp7p)
- RPC82 (DNA-directed RNA polymerase III subunit C82)
- RPF2 (rRNA-binding ribosome biosynthesis protein RPF2)
- RPL12A (60S ribosomal protein uL11 RPL12A)
- RPL12B (60S ribosomal protein uL11 RPL12B)
- RPL8A (60S ribosomal protein eL8 RPL8A)
- RRP1 (Rrp1p)
- RRP17 (rRNA-processing protein RRP17)
- RSA4 (Rsa4p)
- SBP1 (Sbp1p)
- SDA1 (Sda1p)
- SPB4 (ATP-dependent RNA helicase SPB4)
- SSF1 (rRNA-binding ribosome biosynthesis protein)
- TAF12 (Taf12p)
- TIF6 (translation initiation factor 6)
- TMA16 (Tma16p)
- TOP1 (DNA topoisomerase 1)
- UBP3 (mRNA-binding ubiquitin-specific protease UBP3)
- VAM6 (Vam6p)
- VPS75 (Vps75p)
- YTM1 (Ytm1p)
